Abnormality of tibia morphology
Homo sapiens, DisGeNET, all sources

UMLS: C4025663
Class: Anatomical Abnormality

Score 0.1 to 0.3 (13):
ACTB, BMPR1B, EXT1, EXT2, FLNB, HPGD, TBXAS1, TGFB1, WNT7A, GDF5, SEMA3E, TMEM94, CHD7
